Transcription factor: Asxl1 (ASXL transcriptional regulator 1) (part 2 of 2)
Species: Mus musculus
Database: TFLink, small- and large-scale evidence

Targets, continued:
Mrto4, Msantd2, Msantd3, Msh2, Msh3, Msh5, Msh6, Msi2, Msl1, Msl2, Msl3, Msmo1, Msrb2, Mst1, Mta2, Mta3, Mtarc2, Mtbp, Mtch1, Mtcl1, Mtcp1, Mtdh, Mterf3, Mterf4, Mtf1,
Mtfmt, Mtfp1, Mtfr1, Mtfr1l, Mtfr2, Mtg1, Mthfd2, Mthfr, Mthfs, Mthfsd, Mtif3, Mtmr10, Mtmr12, Mtmr14, Mtmr2, Mtmr3, Mtmr4, Mtmr9, Mtnap1, Mtnd1, Mto1, Mtor, Mtrex, Mtrf1l, Mtrr,
Mttp, Mtus1, Mtx1, Mtx3, Muc1, Mul1, Mvb12b, Mvk, Mvp, Mxd1, Mxd3, Mxd4, Mxi1, Mxra8, Myadm, Mybbp1a, Mybl2, Myc, Mycbp, Mycbp2, Myd88, Mydgf, Myef2, Myg1, Myh10,
Myh9, Myl12a, Myl12b, Myl4, Myl6, Myl6b, Mynn, Myo18a, Myo19, Myo1c, Myo5a, Myo6, Myo9a, Mysm1, Mzt1, N4bp2, N4bp2l1, N4bp2l2, Naa10, Naa12, Naa15, Naa16, Naa20, Naa30, Naa35,
Naa38, Naa40, Naa60, Nab1, Nab2, Nabp1, Nabp2, Nacc1, Nacc2, Nadk, Nadk2, Nae1, Naf1, Nagk, Nagpa, Nampt, Nans, Napa, Napepld, Narf, Nars2, Nasp, Nat10, Nat8f1, Nat8f4,
Nat9, Nav1, Nav2, Naxd, Naxe, Nbdy, Nbea, Nbeal1, Nbeal2, Nbr1, Ncald, Ncam1, Ncapd2, Ncapg, Ncapg2, Ncaph, Ncaph2, Ncbp1, Ncbp2, Ncbp3, Ncdn, Ncf1, Nck1, Nck2, Ncln,
Ncoa1, Ncoa2, Ncoa4, Ncoa5, Ncoa6, Ncor2, Ncstn, Ndc1, Ndc80, Nde1, Ndel1, Ndfip1, Ndfip2, Ndor1, Ndrg1, Ndrg3, Ndufa1, Ndufa10, Ndufa12, Ndufa13, Ndufa2, Ndufa3, Ndufa6, Ndufa7, Ndufab1,
Ndufaf1, Ndufaf2, Ndufaf3, Ndufaf4, Ndufaf5, Ndufaf7, Ndufaf8, Ndufb11, Ndufb2, Ndufb8, Ndufb9, Ndufc1, Ndufs1, Ndufs2, Ndufs3, Ndufs5, Ndufs6, Ndufs7, Ndufs8, Ndufv1, Ndufv2, Ndufv3, Necap1, Nectin1, Nectin4,
Nedd4, Nedd4l, Nedd8, Nedd9, Neil3, Nek11, Nek2, Nek4, Nek6, Nek7, Nek8, Nek9, Nelfa, Nelfb, Nelfcd, Nemf, Nemp1, Nemp2, Net1, Neu1, Neurl2, Neurl4, Nf1, Nf2, Nfat5,
Nfatc2, Nfatc3, Nfe2l1, Nfia, Nfic, Nfil3, Nfix, Nfkb1, Nfkb2, Nfkbid, Nfkbiz, Nfrkb, Nfs1, Nfu1, Nfxl1, Nfya, Nfyb, Ngdn, Ngly1, Nhlrc2, Nhlrc3, Niban1, Niban2, Nid2, Nif3l1,
Nifk, Nin, Ninj1, Nip7, Nipa2, Nipbl, Nipsnap2, Nipsnap3b, Nisch, Nit1, Nkapd1, Nkapl, Nkiras1, Nkiras2, Nkrf, Nktr, Nle1, Nlgn2, Nlk, Nlrx1, Nmbr, Nmd3, Nme1, Nme2, Nme3,
Nme7, Nmi, Nmnat1, Nmnat2, Nmnat3, Nmrk1, Nmt1, Nmt2, Nnt, Noa1, Nob1, Noc2l, Noc3l, Noc4l, Nod1, Nol10, Nol12, Nol4l, Nol6, Nol7, Nol8, Nomo1, Nono, Nop10, Nop16,
Nop2, Nop53, Nop56, Nop58, Nopchap1, Nos1ap, Nosip, Notch1, Notum, Noxo1, Npas2, Npc2, Npepl1, Npepps, Nphp1, Nphp3, Nphs1, Npm1, Npm3, Nprl3, Nptn, Nr1d1, Nr1d2, Nr1h2, Nr1h3,
Nr2c1, Nr2c2, Nr2f1, Nr2f6, Nr4a1, Nr4a2, Nr4a3, Nr6a1, Nras, Nrbf2, Nrbp1, Nrdc, Nrde2, Nrep, Nrf1, Nrg2, Nrg4, Nrip1, Nrm, Nrn1, Nrp1, Nrp2, Nrxn2, Nsa2, Nsd2,
Nsd3, Nsdhl, Nsf, Nsfl1c, Nsmaf, Nsmce1, Nsmce2, Nsmce4a, Nsmf, Nsrp1, Nsun2, Nsun3, Nsun4, Nsun5, Nsun6, Nsun7, Nt5c, Nt5c2, Nt5c3, Nt5c3b, Nt5dc3, Nt5m, Ntan1, Ntmt1, Ntn3,
Ntpcr, Nuak1, Nuak2, Nub1, Nubp1, Nubp2, Nubpl, Nucb1, Nucb2, Nucleolin, Nudcd1, Nudcd2, Nudcd3, Nudt1, Nudt14, Nudt16, Nudt18, Nudt19, Nudt2, Nudt22, Nudt4, Nudt5, Nudt6, Nudt8, Nuf2,
Nufip1, Nufip2, Numa1, Numb, Numbl, Nup107, Nup133, Nup160, Nup205, Nup210, Nup214, Nup35, Nup42, Nup43, Nup54, Nup85, Nup88, Nup93, Nupr1, Nusap1, Nvl, Nxf1, Nxf2, Nxf7, Nxt2,
Nyap1, Nynrin, Oacyl, Oaf, Oard1, Oaz1, Oaz2, Obi1, Ocel1, Ociad1, Odad3, Odad4, Odc1, Odf2, Odf2l, Odr4, Ofd1, Oga, Ogdh, Ogfod1, Ogfod2, Oip5, Opa1, Opa3, Optn,
Or51b4, Orai2, Orc1, Orc2, Orc3, Orc4, Orc5, Orc6, Ormdl1, Ormdl2, Os9, Osbp, Osbpl11, Osbpl1a, Osbpl2, Osbpl9, Oser1, Osgep, Osgepl1, Osgin2, Osmr, Ostm1, Otos, Otub1, Otub2,
Otud1, Otud4, Otud5, Otud6b, Otulin, Ovca2, Oxa1l, Oxld1, Oxnad1, Oxr1, Oxsm, Oxsr1, P2rx3, P2rx4, P2rx6, P2ry2, P3h1, P4ha1, P4ha2, P4hb, P4htm, Pa2g4, Pabir1, Pabir2, Pabpc1,
Pabpc4, Pabpn1, Pacrg, Pacrgl, Pacsin2, Pacsin3, Paf1, Pafah1b1, Pafah1b2, Pafah2, Pag1, Pagr1b, Paics, Paip1, Paip2, Pak1ip1, Pak3, Pak4, Palb2, Palld, Pals1, Pals2, Pam, Pan2, Pan3,
Pank1, Pank2, Pank4, Panx1, Papln, Papola, Paqr5, Pard3, Pard3b, Pard6a, Pard6b, Parg, Park7, Parl, Parp11, Parp12, Parp14, Parp2, Parp3, Parp9, Pask, Pate2, Patj, Patl1, Patz1,
Paxbp1, Paxip1, Paxx, Pbk, Pbld1, Pbld2, Pbrm1, Pbx1, Pbx2, Pbx3, Pcbd1, Pcbd2, Pcbp1, Pcbp2, Pcbp3, Pcbp4, Pced1a, Pcgf1, Pcgf2, Pcid2, Pcif1, Pck2, Pcmt1, Pcmtd2, Pcna,
Pcnp, Pcnt, Pcnx3, Pcolce, Pcsk4, Pcsk6, Pcsk7, Pcyox1, Pcyt1a, Pcyt2, Pdap1, Pdcd10, Pdcd11, Pdcd2l, Pdcd4, Pdcd5, Pdcd7, Pdcl, Pde10a, Pde12, Pde3b, Pde4c, Pde4d, Pde4dip, Pde5a,
Pde6d, Pde7a, Pde8a, Pdgfa, Pdgfc, Pdgfra, Pdha1, Pdhb, Pdhx, Pdia3, Pdia4, Pdia6, Pdk1, Pdk3, Pdlim5, Pdlim7, Pdrg1, Pds5a, Pdss1, Pdss2, Pdxdc1, Pdxp, Pdzd4, Pdzd8, Pdzrn3,
Peak1, Pebp1, Pecam1, Peds1, Peli1, Peli2, Pemt, Per1, Per2, Per3, Pes1, Pet100, Pet117, Pex10, Pex11b, Pex11g, Pex12, Pex13, Pex14, Pex16, Pex19, Pex3, Pex5, Pex6, Pex7,
Pfas, Pfdn1, Pfdn2, Pfdn4, Pfdn5, Pfdn6, Pfkfb1, Pfkfb2, Pfkfb3, Pfkfb4, Pfkl, Pfkp, Pfn2, Pfn4, Pgam1, Pgap2, Pgap3, Pgbd1, Pgbd5, Pgd, Pgf, Pgghg, Pggt1b, Pgm2l1, Pgm3,
Pgp, Pgrmc2, Phactr2, Phactr4, Phax, Phb2, Phc2, Phc3, Pheta1, Pheta2, Phf1, Phf12, Phf13, Phf14, Phf2, Phf21a, Phf21b, Phf23, Phf3, Phf5a, Phf6, Phf7, Phf8, Phip, Phka2,
Phkb, Phkg2, Phlda1, Phlda3, Phlpp1, Phospho2, Phpt1, Phrf1, Phtf1, Phtf2, Phykpl, Pi4k2a, Pi4ka, Pi4kb, Pias1, Pias2, Pias3, Pias4, Picalm, Pick1, Pidd1, Piezo1, Piga, Pigb, Pigc,
Pigg, Pigl, Pign, Pigo, Pigp, Pigq, Pigt, Pigv, Pigw, Pigyl, Pih1d1, Pih1d2, Pik3ap1, Pik3c2a, Pik3ca, Pik3cb, Pik3cd, Pik3cg, Pik3ip1, Pik3r1, Pik3r2, Pik3r3, Pik3r4, Pikfyve, Pilrb2,
Pin1, Pin4, Pinx1, Pip4k2a, Pip4k2b, Pip4p1, Pip5k1a, Pip5k1c, Pir, Pisd, Pithd1, Pitpnb, Pitpnc1, Pitpnm2, Pitrm1, Pitx2, Pja2, Pjvk, Pkd2, Pkdcc, Pkm, Pkmyt1, Pkn1, Pkn2, Pkn3,
Pknox1, Pknox2, Pkp4, Pla2g1b, Plaa, Plag1, Plagl2, Plau, Plcb1, Plcb2, Plcb4, Plcd3, Plcg1, Plcl2, Pld1, Pld3, Plec, Plekha1, Plekha2, Plekha3, Plekha4, Plekha7, Plekha8, Plekhb2, Plekhf2,
Plekhg2, Plekhg3, Plekhg5, Plekhh3, Plekhj1, Plekhm1, Plekhm2, Plekhm3, Plekho1, Plekho2, Plgrkt, Plin2, Plk2, Plod1, Plod2, Plod3, Plp2, Plpp1, Plpp5, Plppr2, Pls3, Plscr1, Plxdc1, Plxna3, Plxnb2,
Pmaip1, Pmepa1, Pmf1, Pml, Pmm1, Pmm2, Pmpca, Pmpcb, Pms1, Pms2, Pmvk, Pnisr, Pnkd, Pnkp, Pnma1, Pnma2, Pno1, Pnpla2, Pnpla7, Pnpla8, Pnpt1, Pnrc1, Pnrc2, Poc1a, Podxl,
Pofut1, Pofut4, Pogk, Poglut1, Pogz, Pola1, Pola2, Polb, Pold1, Pold2, Pold3, Pold4, Poldip2, Poldip3, Pole, Pole3, Pole4, Polg, Polh, Poli, Polk, Poll, Polm, Poln, Polq,
Polr1a, Polr1b, Polr1c, Polr1d, Polr1e, Polr1g, Polr1h, Polr1has, Polr2a, Polr2b, Polr2d, Polr2e, Polr2i, Polr2k, Polr2l, Polr2m, Polr3a, Polr3c, Polr3d, Polr3e, Polr3f, Polr3g, Polr3gl, Polrmt, Pomgnt1,
Pomk, Pomt2, Pop5, Pop7, Pou2f1, Pou4f1, Ppa2, Ppan, Ppard, Ppargc1b, Ppat, Ppcs, Ppdpf, Ppfia1, Ppfia3, Ppfia4, Ppfibp1, Ppia, Ppid, Ppie, Ppig, Ppih, Ppil1, Ppil3, Ppil4,
Ppip5k2, Ppm1a, Ppm1b, Ppm1d, Ppm1g, Ppm1j, Ppm1k, Ppm1l, Ppm1m, Ppme1, Ppp1ca, Ppp1cb, Ppp1cc, Ppp1r10, Ppp1r11, Ppp1r12a, Ppp1r12c, Ppp1r13l, Ppp1r14b, Ppp1r15a, Ppp1r15b, Ppp1r16a, Ppp1r2, Ppp1r35, Ppp1r3d,
Ppp1r3e, Ppp1r3f, Ppp1r7, Ppp1r8, Ppp1r9a, Ppp1r9b, Ppp2ca, Ppp2cb, Ppp2r1a, Ppp2r1b, Ppp2r2a, Ppp2r2d, Ppp2r3a, Ppp2r3c, Ppp2r3d, Ppp2r5a, Ppp2r5b, Ppp2r5d, Ppp2r5e, Ppp3ca, Ppp3r1, Ppp4c, Ppp4r1, Ppp4r2, Ppp4r3a,
Ppp4r3b, Ppp5c, Ppp6r1, Ppp6r3, Pprc1, Ppt2, Ppwd1, Pqbp1, Pradc1, Prag1, Prc1, Prcp, Prdm10, Prdm11, Prdm15, Prdm16, Prdm4, Prdm5, Prdx1, Prdx2, Prdx4, Prdx5, Prdx6, Preb, Prelid1,
Prepl, Prex1, Prickle1, Prickle4, Prim2, Primpol, Prkab1, Prkab2, Prkacb, Prkag1, Prkag2, Prkar1a, Prkar1b, Prkar2a, Prkar2b, Prkcb, Prkcd, Prkce, Prkci, Prkcsh, Prkd3, Prkdc, Prkn, Prkra, Prmt2,
Prmt3, Prmt5, Prmt7, Proca1, Prodh, Prorp, Proser1, Proser3, Prpf18, Prpf19, Prpf3, Prpf31, Prpf38a, Prpf38b, Prpf40a, Prpf40b, Prpf4b, Prpf8, Prps1, Prpsap1, Prr11, Prr12, Prr14, Prr14l, Prr15l,
Prr3, Prrc1, Prrc2a, Prrc2b, Prrc2c, Prrg2, Prrg4, Prrt1, Prss16, Prss36, Prune1, Prxl2a, Psat1, Psd, Psd4, Psen1, Psip1, Psma1, Psma2, Psma3, Psma4, Psma7, Psmb2, Psmb3, Psmb4,
Psmb5, Psmb6, Psmb7, Psmc2, Psmc3, Psmc3ip, Psmc4, Psmc6, Psmd1, Psmd10, Psmd11, Psmd12, Psmd13, Psmd14, Psmd2, Psmd3, Psmd4, Psmd5, Psmd6, Psme1, Psme2, Psme3, Psme3ip1, Psme4, Psmg1,
Psmg2, Psmg4, Pspc1, Psph, Psrc1, Pstk, Ptbp1, Ptbp2, Ptbp3, Ptcd1, Ptcd3, Ptch1, Ptch2, Ptdss2, Pten, Ptger4, Ptges, Ptges2, Ptges3, Ptges3l, Ptgr2, Ptgr3, Ptgs2, Ptk2, Ptma,
Ptms, Ptov1, Ptp4a1, Ptp4a2, Ptpa, Ptpn1, Ptpn11, Ptpn12, Ptpn14, Ptpn21, Ptpn22, Ptpn23, Ptpn4, Ptpn6, Ptpn7, Ptpn9, Ptpra, Ptprc, Ptprcap, Ptprf, Ptprg, Ptprj, Ptprn2, Ptrh2, Pts,
Pttg1ip, Puf60, Pum1, Pum2, Pum3, Pura, Purb, Purg, Pus1, Pus10, Pus3, Pus7, Pusl1, Pvr, Pwp1, Pwwp2a, Pwwp2b, Pwwp3a, Pxdc1, Pxmp2, Pxn, Pxylp1, Pygl, Pygo1, Pygo2,
Pym1, Pyroxd1, Qars1, Qdpr, Qki, Qng1, Qpctl, Qrich1, Qrsl1, Qser1, Qsox1, Qtman, Qtrt2, R3hcc1, R3hcc1l, R3hdm1, R3hdm2, R3hdm4, Rab11a, Rab11b, Rab11fip2, Rab11fip5, Rab12, Rab13, Rab14,
Rab18, Rab1a, Rab21, Rab22a, Rab23, Rab24, Rab28, Rab29, Rab2b, Rab30, Rab33b, Rab34, Rab35, Rab36, Rab3a, Rab3d, Rab3gap1, Rab3gap2, Rab40c, Rab4b, Rab5a, Rab5b, Rab5if, Rab7, Rab7b,
Rab8a, Rabep1, Rabep2, Rabepk, Rabgap1, Rabgef1, Rabggta, Rabggtb, Rabif, Rabl6, Rac1, Rack1, Rad1, Rad17, Rad18, Rad21, Rad23a, Rad23b, Rad50, Rad51, Rad51ap1, Rad51c, Rad51d, Rad52, Rad54b,
Rad54l, Rad9b, Raf1, Rai14, Rala, Ralb, Ralbp1, Ralgapa1, Ralgapa2, Ralgps1, Ralgps2, Raly, Ramac, Ramacl, Ran, Ranbp1, Ranbp2, Ranbp3, Ranbp6, Ranbp9, Rap1b, Rap1gds1, Rap2a, Rap2c, Rapgef1,
Rapgef2, Rapgef3, Rapgefl1, Raph1, Rara, Rarg, Rasa1, Rasa2, Rasa3, Rasal2, Rasal3, Rasd1, Rasgrp2, Rasl11b, Rassf1, Rassf10, Rassf2, Rassf3, Rassf5, Rassf8, Raver1, Rb1, Rb1cc1, Rbbp4, Rbbp5,
Rbbp6, Rbbp7, Rbck1, Rbis, Rbks, Rbl1, Rbm10, Rbm12, Rbm12b1, Rbm12b2, Rbm14, Rbm15, Rbm15b, Rbm18, Rbm19, Rbm20, Rbm22, Rbm25, Rbm26, Rbm27, Rbm28, Rbm3, Rbm33, Rbm38, Rbm39,
Rbm4, Rbm42, Rbm43, Rbm47, Rbm5, Rbm6, Rbm7, Rbm8a, Rbms1, Rbmx, Rbmx2, Rbmxl1, Rbpj, Rbpms, Rbpms2, Rbsn, Rbx1, Rc3h1, Rc3h2, Rcbtb1, Rcbtb2, Rcc1, Rcc2, Rccd1, Rce1,
Rchy1, Rcn1, Rcor1, Rcor2, Rcor3, Rdh10, Rdh11, Rdh13, Rdh5, Rdm1, Rec114, Recql, Recql4, Reep2, Reep3, Rela, Relb, Relch, Rell2, Relt, Renbp, Repin1, Reps1, Rere, Resf1,
Rest, Retreg1, Retreg2, Retreg3, Rev1, Rev3l, Rex1bd, Rexo1, Rexo4, Rexo5, Rfc1, Rfc2, Rfc3, Rfc4, Rfc5, Rfesd, Rfk, Rfng, Rft1, Rfx1, Rfx2, Rfx3, Rfx5, Rfx7, Rfxap,
Rgl1, Rgl2, Rgp1, Rgs12, Rgs19, Rgs2, Rgs7, Rgs9, Rhbdd2, Rhbdd3, Rhbdf2, Rheb, Rhno1, Rhoa, Rhob, Rhobtb1, Rhobtb3, Rhof, Rhog, Rhoq, Rhou, Ribc1, Ric1, Ric8a, Ric8b,
Rictor, Rida, Rimklb, Rin1, Rin3, Ring1, Rint1, Riok2, Riok3, Riox1, Ripk1, Rita1, Rlf, Rmc1, Rmdn1, Rmdn3, Rmi1, Rmi2, Rmnd1, Rmnd5a, Rmnd5b, Rmp64, Rnaseh2a, Rnaseh2b, Rnaseh2c,
Rnasek, Rnd2, Rnf10, Rnf103, Rnf11, Rnf111, Rnf113a1, Rnf114, Rnf115, Rnf121, Rnf123, Rnf126, Rnf13, Rnf130, Rnf135, Rnf138, Rnf139, Rnf14, Rnf141, Rnf145, Rnf146, Rnf157, Rnf166, Rnf167, Rnf169,
Rnf17, Rnf170, Rnf181, Rnf185, Rnf187, Rnf19a, Rnf19b, Rnf2, Rnf20, Rnf214, Rnf215, Rnf216, Rnf217, Rnf220, Rnf225, Rnf227, Rnf25, Rnf26, Rnf31, Rnf32, Rnf34, Rnf38, Rnf4, Rnf41, Rnf43,
Rnf44, Rnf5, Rnf6, Rnf7, Rnf8, Rnft1, Rnft2, Rnh1, Rnpc3, Rnps1, Ro60, Rock1, Rock2, Rogdi, Romo1, Ror2, Rp2, Rpa1, Rpa3, Rpain, Rpap1, Rpap2, Rpe, Rpf1, Rpgr,
Rpgrip1l, Rpia, Rpl10, Rpl10a, Rpl11, Rpl12, Rpl13, Rpl13a, Rpl15, Rpl18, Rpl19, Rpl21, Rpl22, Rpl22l1, Rpl23a, Rpl24, Rpl26, Rpl27, Rpl28, Rpl3, Rpl30, Rpl31, Rpl34, Rpl35a, Rpl36a,
Rpl37a, Rpl39, Rpl4, Rpl41, Rpl5, Rpl6, Rpl7, Rpl7a, Rpl7l1, Rpl9, Rplp0, Rplp1, Rplp2, Rpn2, Rpp14, Rpp21, Rpp25l, Rpp30, Rprd1b, Rprd2, Rps10, Rps11, Rps12, Rps14, Rps15,
Rps15a, Rps16, Rps17, Rps18, Rps19, Rps19bp1, Rps2, Rps20, Rps21, Rps23, Rps25, Rps27, Rps27a, Rps27l, Rps28, Rps29, Rps3, Rps5, Rps6, Rps6ka1, Rps6ka2, Rps6ka3, Rps6ka5, Rps6ka6, Rps6kb1,
Rps6kb2, Rps7, Rps8, Rps9, Rptor, Rpusd1, Rpusd3, Rpusd4, Rragc, Rragd, Rras2, Rrbp1, Rreb1, Rrm2, Rrm2b, Rrn3, Rrp12, Rrp1b, Rrp36, Rrp7a, Rrp8, Rrp9, Rsad1, Rskr, Rsl1d1,
Rsph3a, Rsph3b, Rsph6a, Rspry1, Rsrc1, Rsrc2, Rsrp1, Rtca, Rtel1, Rtf1, Rtkn, Rtl6, Rtn3, Rtn4, Rtn4ip1, Rtn4rl2, Rttn, Rubcn, Rufy1, Rufy2, Rufy3, Runx2, Runx3, Rusc1, Rusc2,
Rusf1, Ruvbl1, Ruvbl2, Rwdd1, Rwdd2a, Rwdd2b, Rwdd3, Rwdd4a, Rxra, Rxrb, Rxylt1, Rybp, S100a10, S100a3, S100a6, S100pbp, Sack1d, Sacm1l, Sacs, Sae1, Safb, Safb2, Sall4, Samd1, Samd15,
Samd4, Samd8, Samm50, Sap30, Sap30l, Sar1a, Sars1, Sars2, Sart1, Sart3, Sass6, Satb1, Satb2, Saxo2, Saxo6, Sbds, Sbf1, Sbk1, Sbno1, Sbno2, Scaf1, Scaf11, Scaf4, Scaf8, Scamp2,
Scamp3, Scarb1, Scd1, Scfd2, Schip1, Sclt1, Scly, Scmh1, Scnm1, Sco1, Sco2, Scp2, Scrib, Scrn3, Scrt1, Scube3, Scyl3, Sdad1, Sdcbp, Sdccag8, Sde2, Sdf2, Sdf2l1, Sdf4, Sdha,
Sdhaf2, Sdhc, Sdhd, Sec11a, Sec11c, Sec14l1, Sec16a, Sec22c, Sec23a, Sec23b, Sec23ip, Sec24a, Sec24b, Sec31a, Sec61a1, Sec61a2, Sec61b, Sec61g, Sec62, Secisbp2, Secisbp2l, Sel1l, Selenof, Selenoh, Selenom,
Selenoo, Selenos, Selenow, Sema3g, Sema6b, Sema6d, Senp1, Senp2, Senp3, Senp5, Senp6, Senp7, Senp8, Sephs1, Sephs2, Sepsecs, Septin1, Septin10, Septin11, Septin2, Septin7, Septin9, Serac1, Serf1, Serf2,
Serinc1, Serinc4, Serinc5, Serpinb6a, Serpinb9, Serpine2, Serpinf1, Serpinh1, Serpini1, Sertad1, Sertad2, Sesn1, Sesn3, Sestd1, Set, Setbp1, Setd1a, Setd1b, Setd2, Setd3, Setd5, Setd6, Setd7, Setdb2, Setx,
Sez6l2, Sf1, Sf3a1, Sf3a2, Sf3a3, Sf3b3, Sf3b4, Sfi1, Sfmbt1, Sfmbt2, Sfpq, Sfr1, Sfswap, Sft2d1, Sft2d2, Sfxn4, Sfxn5, Sgce, Sgip1, Sgk1, Sgk3, Sgms1, Sgms2, Sgo1, Sgpl1,
Sgpp1, Sgsh, Sgsm3, Sgta, Sgtb, Sh2b2, Sh2b3, Sh3bgrl3, Sh3bp1, Sh3bp2, Sh3bp4, Sh3bp5, Sh3bp5l, Sh3glb2, Sh3rf3, Sh3tc1, Sh3yl1, Shank3, Sharpin, Shb, Shc1, Shc4, Shf, Shfl, Shisa5,
Shisa8, Shld1, Shld2, Shmt1, Shoc2, Shox2, Shpk, Shprh, Siae, Siah1a, Siah1b, Siah2, Sidt2, Sigmar1, Sik2, Sik3, Sike1, Sim1, Sin3a, Sin3b, Sinhcaf, Sipa1l1, Sipa1l3, Sir2l1, Sirpa,
Sirt1, Sirt2, Sirt3, Sirt4, Sirt6, Sirt7, Siva1, Ska2, Ska3, Skap2, Ski, Skic8, Skil, Skp1, Skp2, Sla, Slain1, Slain2, Slbp, Slc10a3, Slc10a7, Slc12a2, Slc12a4, Slc12a6, Slc15a3,
Slc15a4, Slc16a1, Slc16a3, Slc16a6, Slc17a6, Slc17a9, Slc18a1, Slc18b1, Slc19a2, Slc1a5, Slc20a1, Slc20a2, Slc22a15, Slc22a4, Slc23a2, Slc25a1, Slc25a10, Slc25a11, Slc25a14, Slc25a15, Slc25a16, Slc25a23, Slc25a25, Slc25a26, Slc25a27,
Slc25a28, Slc25a29, Slc25a3, Slc25a30, Slc25a35, Slc25a36, Slc25a38, Slc25a39, Slc25a40, Slc25a42, Slc25a44, Slc25a45, Slc25a46, Slc25a5, Slc25a51, Slc25a53, Slc26a11, Slc26a2, Slc27a2, Slc27a3, Slc29a1, Slc29a3, Slc2a1, Slc2a3, Slc2a6,
Slc2a9, Slc30a1, Slc30a9, Slc31a1, Slc31a2, Slc33a1, Slc35a1, Slc35a2, Slc35a3, Slc35a4, Slc35a5, Slc35b1, Slc35b3, Slc35c1, Slc35d1, Slc35e1, Slc35e2, Slc35f6, Slc35h1, Slc36a1, Slc37a1, Slc37a2, Slc38a1, Slc38a10, Slc38a12,
Slc38a2, Slc38a6, Slc38a7, Slc38a9, Slc39a1, Slc39a11, Slc39a13, Slc39a14, Slc39a4, Slc39a6, Slc39a7, Slc39a9, Slc40a1, Slc41a1, Slc41a2, Slc43a2, Slc43a3, Slc44a1, Slc44a4, Slc45a4, Slc49a4, Slc4a1ap, Slc4a2, Slc4a8, Slc50a1,
Slc52a2, Slc52a3, Slc5a3, Slc5a6, Slc61a1, Slc66a2, Slc66a3, Slc68a2, Slc6a20a, Slc6a21, Slc6a4, Slc6a6, Slc6a8, Slc6a9, Slc71a2, Slc72a1, Slc75a1, Slc7a11, Slc7a2, Slc7a3, Slc7a5, Slc7a6, Slc7a6os, Slc7a7, Slc8b1,
Slc9a1, Slc9a5, Slc9a8, Slco2a1, Slco3a1, Slfn1, Slfn9, Slirp, Slk, Slmap, Slpi, Sltm, Slx1b, Slx4, Slx4ip, Smad2, Smad3, Smad4, Smad5, Smad6, Smad7, Smap1, Smarca4, Smarca5, Smarcad1,
Smarcal1, Smarcb1, Smarcc1, Smarcc2, Smarcd1, Smarcd2, Smarce1, Smc1a, Smc2, Smc3, Smc4, Smchd1, Smcr8, Smdt1, Smg1, Smg5, Smg7, Smg9, Smim10l1, Smim13, Smim14, Smim19, Smim20, Smim24, Smim3,
Smim30, Smim5, Smim7, Smn1, Smndc1, Smox, Smpd3, Smpd4, Smtn, Smtnl2, Smu1, Smurf1, Smurf2, Smyd3, Smyd4, Smyd5, Snai1, Snap23, Snap29, Snap47, Snapc2, Snapc3, Snapc5, Snapin, Sncaip,
Snd1, Snf8, Snhg16, Snip1, Snrk, Snrnp200, Snrnp27, Snrnp35, Snrnp40, Snrnp48, Snrnp70, Snrpa, Snrpa1, Snrpb, Snrpb2, Snrpd1, Snrpd2, Snrpd3, Snrpe, Snrpg, Sntb1, Sntb2, Snu13, Snupn, Snx1,
Snx10, Snx13, Snx15, Snx16, Snx17, Snx18, Snx19, Snx21, Snx25, Snx27, Snx3, Snx32, Snx33, Snx4, Snx5, Snx7, Snx8, Snx9, Soat1, Socs1, Socs2, Socs4, Socs5, Socs7, Sod1,
Son, Sort1, Sos1, Sos2, Sowahc, Sox13, Sox9, Sp1, Sp100, Sp2, Sp3, Sp4, Sp9, Spaca6, Spag4, Spag5, Spag7, Spag9, Spart, Spast, Spata1, Spata17, Spata2, Spata24, Spata33,
Spata6, Spata7, Spats2, Spc24, Spc25, Spcs1, Spcs2, Spcs3, Spdya, Spdye4b, Specc1, Specc1l, Spg11, Spg7, Sphk1, Sphk2, Spink10, Spint1, Spmip11, Spmip7, Spns1, Spopl, Spout1, Spp1, Sppl2a,
Sppl2b, Sppl3, Spr, Spred1, Spred2, Spred3, Sprn, Sprtn, Spry2, Spry4, Spryd3, Spryd7, Spsb3, Sptan1, Sptb, Sptbn1, Sptbn4, Sptlc2, Sqle, Sqor, Sqstm1, Sra1, Src, Srcap, Srd5a1,
Srd5a3, Srebf1, Srebf2, Srek1ip1, Srf, Srfbp1, Srgap2, Srgn, Sri, Srm, Srp14, Srp19, Srp68, Srp72, Srp9, Srpk1, Srpk2, Srpra, Srr, Srrd, Srrm1, Srrm2, Srrt, Srsf1, Srsf10,
Srsf11, Srsf2, Srsf3, Srsf4, Srsf5, Srsf6, Srsf7, Srsf9, Srxn1, Ss18, Ss18l1, Ssb, Ssbp1, Ssbp2, Ssbp3, Ssc4d, Ssna1, Ssr3, Ssr4, Ssrp1, Ssx2ip, St13, St14, St3gal2, St3gal3,
St3gal4, St6galnac3, St6galnac4, St6galnac6, St7, St7l, Stag1, Stag2, Stag3, Stam, Stam2, Stambp, Stambpl1, Stard3nl, Stard4, Stard6, Stard7, Stat3, Stat5b, Stat6, Stau1, Stc2, Steap1, Stim1, Stim2,
Stip1, Stk10, Stk11, Stk11ip, Stk16, Stk17b, Stk24, Stk25, Stk36, Stk38, Stkld1, Stmn1, Stmn2, Stn1, Stom, Stoml2, Ston1, Stpg2, Strada, Stradb, Strap, Strbp, Strn3, Strn4, Stt3a,
Stt3b, Stub1, Stx11, Stx12, Stx16, Stx18, Stx3, Stx4a, Stx5a, Stx6, Stx8, Stxbp2, Stxbp3, Stxbp4, Stxbp5, Styxl1, Sub1, Sucla2, Suclg1, Suds3, Sufu, Sugct, Sugp1, Sugp2, Sugt1,
Sumf2, Sumo1, Sumo2, Sumo3, Sun1, Sun2, Suox, Supt16, Supt20, Supt3, Supt5, Supt7l, Supv3l1, Surf1, Surf2, Surf4, Surf6, Susd3, Suv39h2, Suz12, Svil, Svip, Swi5, Swsap1, Swt1,
Syce2, Syf2, Sympk, Syncrip, Syne1, Syne3, Syngr2, Synj1, Synj2, Synj2bp, Synpo, Sypl1, Sys1, Syt11, Syt12, Syvn1, Szt2, Tab2, Tab3, Tac1, Tacc1, Tacc3, Tada1, Tada3, Taf11,
Taf13, Taf1d, Taf4, Taf4b, Taf5, Taf5l, Taf6, Taf6l, Taf7, Taf9, Tagln2, Tal1, Tanc1, Tanc2, Taok1, Taok2, Tap2, Tapbp, Tapt1, Tarbp1, Tarbp2, Tardbp, Tars1, Tars2, Tas1r3,
Tasor, Tasor2, Tasp1, Tatdn1, Tatdn2, Tatdn3, Tax1bp1, Tax1bp3, Taz, Tbc1d1, Tbc1d10b, Tbc1d10c, Tbc1d13, Tbc1d14, Tbc1d15, Tbc1d16, Tbc1d17, Tbc1d19, Tbc1d2, Tbc1d20, Tbc1d22a, Tbc1d24, Tbc1d25, Tbc1d31, Tbc1d32,
Tbc1d5, Tbc1d9, Tbc1d9b, Tbca, Tbcb, Tbcc, Tbccd1, Tbce, Tbck, Tbk1, Tbkbp1, Tbl1x, Tbl1xr1, Tbl2, Tbl3, Tbp, Tbpl1, Tbrg1, Tbrg4, Tbx2, Tcaf1, Tcea2, Tceal7, Tceal9, Tceanc,
Tceanc2, Tcerg1, Tcf12, Tcf24, Tcf25, Tcf3, Tcf4, Tcf7l2, Tchp, Tcirg1, Tcn2, Tcof1, Tcp1, Tcp11l1, Tcp11l2, Tcta, Tctn1, Tctn3, Tdg, Tdp2, Tdrd3, Tdrd7, Tead2, Tecpr2, Tecr,
Tedc1, Tedc2, Teddm2, Tef, Tefm, Telo2, Ten1, Tent2, Tent4a, Tent4b, Tent5a, Tent5c, Tent5d, Tepsin, Terf1, Terf2, Tes, Tesk1, Tesmin, Tet1, Tet2, Tet3, Tex10, Tex14, Tex2,
Tex26, Tex261, Tex264, Tex30, Tex9, Tfam, Tfap4, Tfb2m, Tfcp2l1, Tfdp1, Tfe3, Tfeb, Tfg, Tfip11, Tfpt, Tfrc, Tgfb1, Tgfb2, Tgfbi, Tgfbr1, Tgfbrap1, Tgif1, Tgif2, Tgs1, Thap2,
Thap4, Thap7, Thbd, Thbs3, Them4, Themis2, Thg1l, Thnsl1, Thoc1, Thoc3, Thoc6, Thoc7, Thop1, Thra, Thrap3, Thsd7a, Thumpd1, Thumpd2, Tia1, Tial1, Tifa, Timeless, Timm10b, Timm17a, Timm17b,
Timm21, Timm22, Timm23, Timm29, Timm44, Timm50, Timm8b, Timmdc1, Tinagl1, Tiparp, Tiprl, Tirap, Tjp1, Tk1, Tkfc, Tkt, Tlcd1, Tlcd2, Tlcd3a, Tle1, Tle2, Tle3, Tle4, Tlk1, Tlk2,
Tln1, Tlnrd1, Tlr13, Tlr4, Tm2d1, Tm2d2, Tm7sf3, Tm9sf1, Tm9sf2, Tm9sf3, Tm9sf4, Tma16, Tmbim1, Tmbim4, Tmbim6, Tmc6, Tmc8, Tmcc1, Tmcc2, Tmco1, Tmco4, Tmed1, Tmed10, Tmed2, Tmed3,
Tmed4, Tmed5, Tmed9, Tmeff1, Tmem101, Tmem106b, Tmem107, Tmem109, Tmem116, Tmem120a, Tmem121b, Tmem123, Tmem126a, Tmem127, Tmem128, Tmem129, Tmem131, Tmem131l, Tmem132e, Tmem135, Tmem141, Tmem144, Tmem147, Tmem161a, Tmem164,
Tmem165, Tmem167, Tmem167b, Tmem168, Tmem169, Tmem170b, Tmem175, Tmem179b, Tmem183a, Tmem184b, Tmem186, Tmem19, Tmem191, Tmem198, Tmem198b, Tmem200b, Tmem203, Tmem205, Tmem208, Tmem214, Tmem216, Tmem217, Tmem219, Tmem222, Tmem223,
Tmem229b, Tmem230, Tmem234, Tmem237, Tmem240, Tmem248, Tmem256, Tmem258, Tmem259, Tmem260, Tmem263, Tmem267, Tmem268, Tmem273, Tmem33, Tmem39a, Tmem39b, Tmem41b, Tmem42, Tmem43, Tmem50b, Tmem53, Tmem59, Tmem60, Tmem62,
Tmem63a, Tmem63b, Tmem64, Tmem65, Tmem67, Tmem68, Tmem79, Tmem80, Tmem86a, Tmem87a, Tmem87b, Tmem8b, Tmem94, Tmem98, Tmem9b, Tmf1, Tmod3, Tmpo, Tmtc3, Tmtc4, Tmub1, Tmx1, Tmx4, Tnfaip1, Tnfaip3,
Tnfaip8, Tnfaip8l3, Tnfrsf23, Tnfrsf9, Tnfsf12, Tnfsf13, Tnfsfm13, Tnik, Tnip1, Tnip2, Tnk2, Tnks, Tnks2, Tnpo1, Tnpo2, Tnpo3, Tnrc18, Tnrc6b, Tns1, Tob1, Tob2, Tomm22, Tomm40, Tomm40l, Tomm5,
Tomm7, Top1, Top1mt, Top2a, Top2b, Top3a, Top3b, Topbp1, Topors, Tor1a, Tor1aip1, Tor1aip2, Tor1b, Tor2a, Tox4, Tpcn2, Tpd52, Tpd52l2, Tpgs1, Tpgs2, Tph2, Tpi1, Tpk1, Tpm1, Tpm2,
Tpm3, Tpmt, Tpp1, Tpp2, Tpr, Tpra1, Tprg1l, Tpst2, Tpt1, Tpx2, Tra2b, Trabd, Trabd2b, Traf2, Traf3, Traf4, Traf6, Traf7, Trak2, Tram1, Tram2, Trank1, Trap1, Trappc1, Trappc10,
Trappc11, Trappc13, Trappc14, Trappc2, Trappc2b, Trappc2l, Trappc3, Trappc4, Trappc6a, Trappc8, Trdmt1, Trex1, Triap1, Trib1, Trib3, Trim11, Trim2, Trim23, Trim24, Trim26, Trim27, Trim28, Trim32, Trim37, Trim39,
Trim41, Trim44, Trim45, Trim46, Trim47, Trim56, Trim59, Trim65, Trim8, Trim80, Triml2, Trio, Triobp, Trip12, Trip13, Trip4, Trmo, Trmt1, Trmt10a, Trmt112, Trmt13, Trmt2a, Trmt44, Trmt6, Trmt61a,
Trmu, Trnau1ap, Troap, Trp53, Trp53bp1, Trp53i13, Trp53inp1, Trp53inp2, Trp53rka, Trp53rkb, Trpc4ap, Trpm4, Trpm7, Trpm8, Trpt1, Trrap, Trub2, Tsacc, Tsc1, Tsc22d1, Tsc22d2, Tsc22d4, Tsen15, Tsen34, Tsen54,
Tsfm, Tsg101, Tsga10, Tshz1, Tsku, Tsn, Tsnaxip1, Tspan14, Tspan15, Tspan2, Tspan31, Tspan4, Tspan5, Tspan9, Tspyl1, Tspyl2, Tsr1, Tsr3, Tssk6, Tst, Tstd2, Ttc13, Ttc14, Ttc16, Ttc19,
Ttc21a, Ttc21b, Ttc27, Ttc33, Ttc39b, Ttc39d, Ttc4, Ttc41, Ttc7, Ttc8, Ttc9c, Tti1, Ttk, Ttll1, Ttll11, Ttll13, Ttll4, Ttll5, Ttll9, Ttpal, Ttyh2, Tuba1a, Tuba1c, Tubb2b, Tubb3,
Tubb5, Tubd1, Tube1, Tubg1, Tubgcp2, Tubgcp3, Tubgcp4, Tubgcp6, Tufm, Tulp4, Tusc1, Tut4, Tut7, Tvp23b, Twf2, Twist1, Twnk, Txn1, Txn2, Txndc12, Txndc15, Txndc16, Txndc17, Txndc5, Txndc9,
Txnip, Txnl1, Txnl4a, Txnl4b, Txnrd2, Tyw1, Tyw5, Tzmp1, U2af1, U2af1l4, U2af2, U2surp, Uap1, Uap1l1, Uba1, Uba2, Uba3, Uba52, Uba6, Ubac1, Ubac2, Ubald1, Ubap1, Ubap2, Ubap2l,
Ubb, Ubc, Ube2a, Ube2b, Ube2c, Ube2d3, Ube2e1, Ube2e3, Ube2g2, Ube2i, Ube2j1, Ube2j2, Ube2k, Ube2m, Ube2n, Ube2o, Ube2q1, Ube2q2, Ube2r2, Ube2s, Ube2t, Ube2v1, Ube2v2, Ube3a, Ube3b,
Ube3d, Ube4a, Ube4b, Ubfd1, Ubl3, Ubl4a, Ubl5, Ublcp1, Ubn1, Ubn2, Ubox5, Ubp1, Ubqln1, Ubqln4, Ubr2, Ubr3, Ubr4, Ubr7, Ubtd1, Ubtd2, Ubxn1, Ubxn2a, Ubxn6, Ubxn7, Ubxn8,
Uck1, Uck2, Uckl1, Ucp2, Uevld, Ufd1, Ufl1, Ufm1, Ufsp1, Ufsp2, Ugcg, Uggt1, Ugp2, Ugt1a6a, Uhmk1, Uhrf1, Uhrf2, Ulk1, Ulk2, Umad1, Umps, Unc119b, Unc13a, Unc13b, Unc13d,
Unc45a, Unc50, Unk, Unkl, Upf1, Upf2, Upf3a, Upf3b, Upp2, Uqcc1, Uqcc2, Uqcc4, Uqcr10, Uqcr11, Uqcrc1, Uqcrc2, Uqcrh, Uqcrq, Urb1, Urb2, Urgcp, Urm1, Urod, Uros, Usb1,
Use1, Usf1, Usf2, Usp1, Usp10, Usp11, Usp15, Usp16, Usp18, Usp19, Usp2, Usp20, Usp21, Usp24, Usp25, Usp27x, Usp28, Usp3, Usp30, Usp31, Usp32, Usp33, Usp34, Usp35, Usp36,
Usp37, Usp38, Usp39, Usp4, Usp42, Usp47, Usp48, Usp5, Usp53, Usp6nl, Usp8, Usp9x, Uspl1, Utp11, Utp14b, Utp15, Utp18, Utp23, Utp3, Utp4, Uty, Uvrag, Uvssa, Uxs1, Uxt,
Vamp2, Vamp3, Vamp4, Vamp8, Vangl2, Vapa, Vars1, Vars2, Vasp, Vav2, Vav3, Vcf1, Vcpip1, Vdac2, Vdac3, Vegfa, Vegfb, Vezf1, Vezt, Vgf, Vhl, Vim, Vipas39, Vipr1, Virma,
Vkorc1, Vkorc1l1, Vma12, Vma21, Vmn1r4, Vopp1, Vpreb1a, Vps13a, Vps13b, Vps13c, Vps16, Vps18, Vps25, Vps26a, Vps26b, Vps26c, Vps29, Vps33b, Vps35l, Vps36, Vps37a, Vps37b, Vps37c, Vps39, Vps45,
Vps4b, Vps51, Vps52, Vps53, Vps54, Vps72, Vps9d1, Vrk3, Vsig10, Vsir, Vta1, Vti1a, Vti1b, Vwa3b, Vwa7, Vwf, Wac, Wapl, Wars1, Wars2, Was, Wasf1, Washc1, Washc3, Washc4,
Washc5, Wasl, Wbp11, Wbp2, Wbp4, Wdcp, Wdfy1, Wdfy2, Wdfy3, Wdhd1, Wdr1, Wdr11, Wdr12, Wdr13, Wdr25, Wdr26, Wdr3, Wdr31, Wdr37, Wdr38, Wdr4, Wdr41, Wdr43, Wdr44, Wdr45b,
Wdr46, Wdr48, Wdr5, Wdr53, Wdr59, Wdr62, Wdr73, Wdr74, Wdr75, Wdr76, Wdr77, Wdr81, Wdr82, Wdr83, Wdr83os, Wdr90, Wdsub1, Wdtc1, Wee1, Wfdc21, Wfdc3, Whamm, Whr1, Whrn, Wif1,
Wipf2, Wipi1, Wiz, Wnk1, Wnk4, Wrap53, Wsb1, Wtap, Wwc2, Wwox, Wwp1, Wwp2, Xab2, Xbp1, Xiap, Xkr5, Xkr6, Xkr7, Xndc1, Xntrpc, Xpnpep1, Xpnpep3, Xpo1, Xpo4, Xpo5,
Xpo6, Xpo7, Xpr1, Xrcc3, Xrcc4, Xrcc6, Xrn1, Xrn2, Xrra1, Xtbd1, Xxylt1, Xylt2, Yaf2, Yap1, Yars1, Yars2, Ybey, Ybx1, Ybx2, Yeats2, Yeats4, Yes1, Yif1a, Yif1b, Yipf1,
Yipf2, Yipf3, Yipf6, Yjefn3, Yju2, Ylpm1, Yme1l1, Yod1, Ypel1, Ypel3, Ypel5, Yrdc, Ythdc1, Ythdf1, Ythdf2, Ythdf3, Ywhab, Ywhae, Ywhag, Ywhah, Ywhaq, Ywhaz, Yy1, Yy2, Zbed3,
Zbed4, Zbed6, Zbp1, Zbtb1, Zbtb10, Zbtb14, Zbtb17, Zbtb18, Zbtb2, Zbtb20, Zbtb22, Zbtb24, Zbtb25, Zbtb34, Zbtb35, Zbtb37, Zbtb38, Zbtb4, Zbtb41, Zbtb42, Zbtb44, Zbtb45, Zbtb46, Zbtb49, Zbtb5,
Zbtb6, Zbtb7a, Zbtb7b, Zbtb8os, Zbtb9, Zc2hc1b, Zc2hc1c, Zc3h10, Zc3h11a, Zc3h12c, Zc3h13, Zc3h14, Zc3h15, Zc3h18, Zc3h4, Zc3h6, Zc3h7a, Zc3h8, Zc3hav1, Zc3hc1, Zcchc14, Zcchc17, Zcchc2, Zcchc4, Zcchc7,
Zcchc8, Zcchc9, Zcrb1, Zcwpw1, Zdhhc12, Zdhhc18, Zdhhc23, Zdhhc24, Zdhhc3, Zdhhc4, Zdhhc5, Zdhhc6, Zdhhc7, Zdhhc8, Zeb1, Zeb2, Zer1, Zfand2b, Zfand3, Zfand5, Zfas1, Zfat, Zfc3h1, Zfhx2, Zfp1006,
Zfp101, Zfp105, Zfp106, Zfp109, Zfp11, Zfp110, Zfp112, Zfp114, Zfp119a, Zfp119b, Zfp141, Zfp142, Zfp143, Zfp146, Zfp148, Zfp174, Zfp189, Zfp207, Zfp217, Zfp219, Zfp235, Zfp236, Zfp24, Zfp26, Zfp260,
Zfp263, Zfp266, Zfp267, Zfp276, Zfp277, Zfp280b, Zfp280c, Zfp280d, Zfp281, Zfp282, Zfp292, Zfp3, Zfp318, Zfp319, Zfp335, Zfp341, Zfp346, Zfp35, Zfp36, Zfp362, Zfp367, Zfp369, Zfp36l1, Zfp36l2, Zfp384,
Zfp385a, Zfp395, Zfp397, Zfp407, Zfp408, Zfp41, Zfp414, Zfp422, Zfp426, Zfp438, Zfp446, Zfp451, Zfp455, Zfp467, Zfp473, Zfp51, Zfp511, Zfp512, Zfp512b, Zfp513, Zfp516, Zfp523, Zfp524, Zfp532, Zfp54,
Zfp553, Zfp558, Zfp563, Zfp568, Zfp57, Zfp574, Zfp579, Zfp592, Zfp597, Zfp598, Zfp60, Zfp605, Zfp606, Zfp607b, Zfp608, Zfp617, Zfp62, Zfp628, Zfp629, Zfp637, Zfp638, Zfp639, Zfp64, Zfp644, Zfp646,
Zfp65, Zfp655, Zfp661, Zfp664, Zfp667, Zfp668, Zfp672, Zfp68, Zfp687, Zfp688, Zfp696, Zfp703, Zfp706, Zfp707, Zfp709, Zfp710, Zfp715, Zfp740, Zfp758, Zfp760, Zfp764, Zfp768, Zfp771, Zfp777, Zfp784,
Zfp787, Zfp800, Zfp82, Zfp821, Zfp825, Zfp830, Zfp839, Zfp846, Zfp865, Zfp866, Zfp868, Zfp871, Zfp874a, Zfp882, Zfp91, Zfp935, Zfp942, Zfp958, Zfp959, Zfp963, Zfp975, Zfp994, Zfpl1, Zfpm1, Zfr,
Zfx, Zfyve1, Zfyve16, Zfyve27, Zfyve28, Zfyve9, Zgpat, Zgrf1, Zhx1, Zhx2, Zhx3, Zkscan1, Zkscan17, Zkscan3, Zkscan6, Zkscan8, Zmat1, Zmat2, Zmat3, Zmat5, Zmiz1, Zmiz2, Zmpste24, Zmym2, Zmym3,
Zmym4, Zmym5, Zmym6, Zmynd11, Zmynd12, Zmynd15, Zmynd19, Zmynd8, Znfx1, Zng1, Znhit1, Znhit3, Znrd2, Znrf1, Znrf2, Znrf3, Zpbp2, Zpr1, Zranb1, Zranb2, Zranb3, Zrsr2, Zrsr2-ps1, Zscan2, Zscan21,
Zscan22, Zscan25, Zscan29, Zswim3, Zswim4, Zswim6, Zswim7, Zswim8, Zswim9, Zup1, Zwilch, Zwint, Zzef1, Zzz3
